TUBAL3 (Homo sapiens): relations recorded in MSigDB transcription factor motif sets

TUBAL3 has its expression controlled by LMO2; NKX2-1; TCF3.